# PMC4033189-elife02200s002.xlsx-Up In Schlereth SAOS2 337-Genes Bound And Upregulated Upon Overexpression Of P53 Variants In SAOS2 Cells Extracted From Schlereth K Et Al PLOS Genetics 2013

Organism: Homo sapiens
Source: Enrichr library Rummagene signatures
Set type: gene sets mined from supplementary tables of open-access papers
Resource: https://rummagene.com/

Labelled up (336):
STK11, MACROD1, SEC22A, RHBDF2, GRHL1, TNFSF12-TNFSF13, NTPCR, BGLAP, FADS3, DDB2, LAPTM5, CSTB, TLCD4, TIGAR, IP6K3, TMEM52, PRAP1, FGF1, PIM2, BTG2, INSYN2A, CDIP1, PPM1D, NOL4L, MYO6,
TNFAIP8, ARHGAP30, NADSYN1, EPPK1, KITLG, ITGA3, SUSD2, POLH, PGAP1, KSR1, CDH8, LCE1E, COL27A1, ICOSLG, CEP43, ZNF319, SESN2, FRMD8P1, ADRB2, MIB2, PAQR7, TRANK1, TSPAN33, ZFP90, FOSL1,
PLAT, CALD1, RETSAT, PTAFR, ITPKC, BAX, NUPR1, SFN, UBR5, INSM1, RAD51C, HRAS, SLC35D1, MAPK11, VCAN, PCLO, PLXNB3, GDF15, PLK2, ORAI3, AGRN, ASCC3, DNAJC21, PTPRB, ITM2A,
STX6, HSPA4L, CASP6, TM7SF3, AMOTL1, USP31, TNFRSF10C, IKBKB, CAV1, TNFRSF10A, MYORG, LAMC1, AKR1B10, FUCA1, DSC3, COL9A3, MR1, SLC46A1, MYL10, NHERF1, PLEKHA8, SLC9A1, PMAIP1, TNFRSF14, DRAM1,
STXBP3, WNT9A, AGTRAP, GATA5, KCNJ18, TRAF4, GRM8, AKR1B15, WDFY2, C1QTNF12, TGFA, HBEGF, GLS2, TP53INP1, ZBBX, TMEM243, GPR17, WNT4, OAS1, GAREM2, ZNF667, PRKAB2, AEN, TNFRSF10B, FDXR,
FCHSD2, EI24, MED16, PLEKHA8P1, EPHB4, LIF, TNFSF12, IL7, PALMD, FRMD8, CCNK, GXYLT1, COL7A1, PCSK9, PPP1R14C, ADGRG1, WFDC5, FOXO6, KCNQ1, KANK3, MLC1, AXL, HES5, SAC3D1, ZFPM1,
BICDL1, EEIG2, EID2B, AIFM2, CD82, CEP170B, LPAR3, HHATL, RGS16, ABTB2, HPN, PLXNB2, CES2, HOGA1, TNFSF4, LCE1B, MON2, DAB2IP, MICALL2, MARK4, CDKN1A, FMO4, HES2, FBXO22, ARRB1,
GPC1, DUSP14, PRKCD, FSTL3, TBC1D2, SCHIP1, TGFBRAP1, PLXNB1, RBM38, MEGF6, BLCAP, TUSC1, GPR87, VWCE, GADL1, LCE1C, SDC4, SPATA18, RPS6KA1, CHST3, CYFIP2, ANXA4, KAT2B, WSCD2, SNN,
PLLP, TSPAN11, FECH, SIRPA, CSF1, CMTM4, SAMM50, MYOF, CD274, AKAP9, SH3BP2, CRIP2, IGDCC4, CFLAR, MFHAS1, TRIM8, TNFRSF10D, YPEL3, OGFRL1, KIF5A, SPSB1, DDR1, CTNNBIP1, PLTP, CRACDL,
NINJ1, CARD10, MRPL49, ICAM2, RIPK4, PLCL2, RNF19B, BLOC1S2, LFNG, PLA2G15, SMAD5, E2F7, CMIP, HHAT, SULF2, CANT1, CAMK2B, PKDCC, SERPINB5, PHLDA3, TRIAP1, SGMS1, PGF, ITPRIPL2, COL16A1,
TSLIG3C, KDM4B, SOCS4, TIPE1, POLR3GL, KCNB1, MAPKBP1, CABYR, MCC, FAM13C, CACNA2D2, TMEM204, SUSD6, SLC35G2, ABHD4, CRISPLD2, UBASH3B, NFATC1, NATD1, PADI3, ZNF385A, ENPP2, CCDC117, FOXS1, KLHDC7A,
CLCA2, RPS27L, PLK3, IKBIP, SKI, KDSR, SH3TC1, ANO4, SDC1, CNIH4, CYP4F3, MAD1L1, SERTAD1, CBLN2, RELL1, SLC44A3, IER5, ISCU, EPHA2, RRM2B, FA2H, BMP7, DCLK1, HIPK3, RALGAPB,
DNMT3B, FBRSL1, MAST4, PPIF, SLC38A3, TLNRD1, ACYP2, NOPCHAP1, LRP10, KCNJ12, SLC25A45, TACC2, ZBTB42, HS3ST4, ZMAT3, NOS1AP, AK1, MDM2, GAMT, TP53I11, FRS2, INKA1, CEP120, DRAXIN, EPS8L2,
HRCT1, MICALL1, PODXL, PAK4, GADD45A, ABCA12, TP73, SLC2A8, PADI4, MIMS2, FOXL2

Study: PMC4033189
